Phenotype: telangiectasia
Species: Mus musculus
Database: Mouse Genome Informatics, Mammalian Phenotype annotations of single-gene genotypes
Description: vascular lesion formed by dilation of a group of small blood vessels
Identifier: MP:0004175
Synonyms: telangiectases; telangiectasias; telangiectasis
Parent terms: is a abnormal vasodilation
Child terms with annotated genes: ear telangiectasia (1); tail telangiectasia (1); neck telangiectasia (1); conjunctival telangiectasia (1)

Genes whose perturbation gives this phenotype (4):
- Acvrl1 (activin A receptor, type II-like 1): Acvrl1<tm1Enl>/Acvrl1<+> PMID:12588795
- Crim1 (cysteine rich transmembrane BMP regulator 1): Crim1<em1(IMPC)Wtsi>/Crim1<em1(IMPC)Wtsi>
- Rpgr (retinitis pigmentosa GTPase regulator): Rpgr<Rd9>/Rpgr<Rd9> PMID:22563472; Rpgr<Rd9>/Y PMID:22563472
- Tulp4 (TUB like protein 4): Tulp4<tm1a(KOMP)Wtsi>/Tulp4<+> PMID:38115643

Further genes annotated to more specific terms (2):
Awat2, Eng
